microRNA set: RNGTT
Species: Homo sapiens
Database: miEAA, NPInter mature

microRNAs (13):
- hsa-miR-1182
- hsa-miR-1197
- hsa-miR-125b-2-3p
- hsa-miR-18a-3p
- hsa-miR-198
- hsa-miR-25-3p
- hsa-miR-3130-3p
- hsa-miR-3160-3p
- hsa-miR-517-5p
- hsa-miR-548x-3p
- hsa-miR-573
- hsa-miR-578
- hsa-miR-941
